GO term: low-density lipoprotein particle receptor activity
Species: Sus scrofa
Database: Gene Ontology annotations
Description: Combining with a low-density lipoprotein particle and delivering the low-density lipoprotein particle into the cell via endocytosis.
Identifier: GO:0005041
Synonyms: LDL receptor; LDLR activity
Parent terms: is a lipoprotein particle receptor activity
Aspect: molecular function
Evidence codes: IBA biological aspect of ancestor; IEA electronic annotation

Genes annotated directly (5):
- LRP10 (LDL receptor related protein 10): enables, IBA; IEA
- STAB1 (stabilin 1): enables, IEA
- LRP6 (LDL receptor related protein 6): enables, IEA
- LRP8 (LDL receptor related protein 8): enables, IEA
- CXCL16 (C-X-C motif chemokine ligand 16): enables, IEA; IBA

Genes annotated directly: enables, IBA (4):
STAB2, OLR1, LOC100511343, LDLR
